Transcription factor: CBX2 (chromobox 2)
Species: Homo sapiens
Database: ChEA3 tissue library, heart
Content: genes co-expressed with the factor in samples of this tissue

Co-expressed genes (300):
TBL1X, POLR2H, CEP78, CERS4, ERCC6L, TRIM11, ZC3H18, NUP43, GPATCH3, SEC23B, NOXA1, BAK1P1, RP11-477G18.1, DRICH1, GPR135, RWDD2A, HOMER3, ZFP30, IRAK2, ZNF747, GPAA1P2, NAE1, SLC39A9, AC005154.7, PLEKHG2,
GNRHR2, MRRF, ACAD10, PPP1R15B, PGAP1, NSMCE1, KNTC1, RXYLT1, CSF2RB, RP11-111M22.2, TADA2B, POLR1A, CPSF2, KANSL1L, HEATR1, HMGN2, RAB40B, KHNYN, VEPH1, FCN3, RRAGC, CD302, GAPVD1, C2CD3, TYRO3,
SELENOS, PSMD4, NPM1P17, MECP2, ZNF611, MTCO1P12, C19orf44, YLPM1, PKNOX1, MTRNR2L3, PRKAG1, TET2, CFAP68, IL17RA, DVL1, TOP1, PRPSAP1, VCP, AHCY, IRS4, ADIPOR1, MAGT1, RPL19, ARIH1, LUC7L2,
SMARCC1, AFDN, PIGL, PIK3C2A, ASTN2, ABCC5, ZNF471, NCOR2, AC240274.1, FBN3, EIF4A1, GOLGB1, PEG10, SELENOV, INAVA, RPL11, PASK, TMEFF1, LRRFIP2, GPC2, CD24, SSX2IP, NUDT10, LPAR2, GPRIN2,
IGLON5, FOXA3, RCOR2, HMGB3, MIGA1, FGFR4, TUBB, LMNB1, RAD54L, RPS16, CDCA7, HNRNPA1, AC024560.3, PSRC1, PIMREG, TIMELESS, MANF, HAPLN4, SBK1, MCM7, FGFR3, MCM2, CENPH, CDCA5, SPAG5,
MYBL2, SINHCAF, KIFC1, LIG1, RAB19, DLGAP5, MAST4, CELF3, PLPPR3, ZWINT, DEPDC1B, TGIF2, SALL2, FOXH1, EIF4E1B, UBE2C, CDCA8, MACROH2A2, CELSR3, SALL4, RNASEH2A, C16orf96, CDC25C, NIPSNAP1, KIF2C,
RPS2, SULT4A1, LIN28A, MYCN, SACK1H, CDC25A, GYG2, CCNB1, ORC1, TCF3, SPMIP5, CRABP2, CAMSAP3, UGT3A2, PHF21B, ZNF48, NINL, PRR35, EFNA2, KDF1, DQX1, DDX11, SYNDIG1L, COL9A2, CDC20,
NCAN, CCNB2, ELOVL6, TEDC2, RMI2, PFAS, TTLL6, ESPL1, FANCI, RCC2, CDH3, PBX4, CHTF18, RND2, MSH6, KCNK5, BUB1B, SSC4D, TEKT2, NUCLEOLIN, AUNIP, RPL4, COL26A1, CDCA4, NKAIN1,
RPS3A, HAUS1, PKMYT1, FOXI3, DBF4, KEL, MCM6, SORL1, CTSV, CLDN6, FANCD2, TEX19, NLRP2, NUP210, NELL2, FBL, KCNQ2, SOX11, EMID1, SV2A, ART5, RP6-24A23.6, MEX3A, KRT19, SSRP1,
NCAPG2, PAICS, SLC25A13, NPM1, NUDT11, RPS11, NONO, GABRQ, IGFBPL1, TMEM125, TRIM28, CLDN19, P2RX2, CRYGN, KDM1A, TTLL4, TMSB15A, SNRPA, TCERG1L, VANGL2, CIRBP, UNG, KDM2B, PLK1, PAFAH1B3,
GNPTAB, PTMAP8, GAD1, FOXJ1, ADGRG5, PLK4, LLGL2, CHEK2, NKX1-2, GAL3ST1, MDK, LHFPL1, TERT, KPNA2, HNRNPA1P61, HNRNPA1P8, WDR86, SAPCD2, RPLP0, CHRNA3, KIF5C, GABRA3, MTF2, LMTK3, PAK5,
VPS13C, PIF1, SACK1D, NCAPH, KIF21B, SMARCD1, GMNN, MSANTD3-TMEFF1, EEF1G, INCENP, CRB2, OVOL2, SEPTIN3, GINS2, FANCA, TESMIN, PRKAR2B, FOXM1, PCDHA11, B4GALNT4, ZFP42, EPCAM, PPAT, LSR, JPH3
